N-carbamoylputrescine amidase activity
Pseudomonas aeruginosa PAO1, Gene Ontology annotations

Catalysis of the reaction: N-carbamoylputrescine + H2O + 2 H+ = CO2 + NH4 + putrescine.

Identifier: GO:0050126
Parent terms: is a hydrolase activity, acting on carbon-nitrogen (but not peptide) bonds, in linear amides
Aspect: molecular function
Evidence codes: IBA biological aspect of ancestor; IEA electronic annotation; IMP mutant phenotype

Genes annotated directly (3):
- aguB (N-carbamoylputrescine amidohydrolase): enables, IMP PMID:6423933; IEA; IBA
- PA2074 (hypothetical protein): enables, IBA
- PA4802 (hypothetical protein): enables, IBA
